# abnormal hippocampal fimbria morphology

Organism: Mus musculus (genes given as human orthologs)
Source: Harmonizome dataset MPO Gene-Phenotype Associations
Set type: phenotype
Association: gene-phenotype associations from phenotyping studies of knockout mice
Measurement: association by various assays depending on phenotype

any structural anomaly of the flattened band of efferent fibers arising from the subiculum and medial border of the hippocampus, which then thickens to form the fornix and fibers of the hippocampal commissure (Mammalian Phenotype Ontology, MP_0003005)

Genes (10):
- ARX (aristaless related homeobox)
- CERS2 (ceramide synthase 2)
- EMX2 (empty spiracles homeobox 2)
- HTT (huntingtin)
- ITSN1 (intersectin 1)
- KLF7 (KLF transcription factor 7)
- LHX5 (LIM homeobox 5)
- MAN2C1 (mannosidase alpha class 2C member 1)
- MAPK8IP3 (mitogen-activated protein kinase 8 interacting protein 3)
- NFIB (nuclear factor I B)

Link: http://www.informatics.jax.org/searches/Phat.cgi?id=MP:0003005
